Organism: Rattus norvegicus
Source: Rat Genome Database disease ontology annotations
Evidence codes: ISO sequence orthology

Genes annotated directly (7):
- Cyp2d4 (cytochrome P450, family 2, subfamily d, polypeptide 4): susceptibility, ISO PMID:15349706
- Cyp2b3 (cytochrome P450, family 2, subfamily b, polypeptide 3): susceptibility, ISO PMID:28184434
- Avp (arginine vasopressin): ISO from CTD PMID:11914425
- Agt (angiotensinogen): ISO from CTD PMID:8527259
- Grm5 (glutamate metabotropic receptor 5): ameliorates, ISO PMID:19936864
- Abcb1a (ATP binding cassette subfamily B member 1A): susceptibility, ISO PMID:23515680
- Grm1 (glutamate metabotropic receptor 1): ameliorates, ISO PMID:19936864

Disease: Drug Overdose
Accidental or deliberate use of a medication or street drug in excess of normal dosage.
Identifier: DOID:9001189
Synonyms: Drug Overdoses
Parent terms: is a drug dependence
